microRNA set: unconventional myosin complex
Species: Homo sapiens
Database: miEAA, miRPathDB GO Cellular component mature

microRNAs (5):
- hsa-miR-145-5p
- hsa-miR-27a-3p
- hsa-miR-4287
- hsa-miR-4685-3p
- hsa-miR-92a-3p
